Organism: Mus musculus (genes given as human orthologs)
Source: Harmonizome
observed phenotypes of transgenic mice collected from mouse phenotyping studies

absent vertebral spinous process: LASP1, POFUT1
  missing the dorsal projection of the vertebral arch that projects backward and downward from the junction of the laminae, and serves for the attachment of muscles and ligaments (Mammalian Phenotype Ontology, MP_0004606)
abnormal arteriole morphology: CACNA1H, LDLR, LEP, TMSB4X, VEGFA
  any structural anomaly of the small diameter vessels that branch from the arteries and lead to the capillaries (Mammalian Phenotype Ontology, MP_0004112)
increased blinking frequency: HDAC4, KCNA1, KCNMA1
  greater number of occurrences of the normal reflex of closing the eyes frequently and rapidly (Mammalian Phenotype Ontology, MP_0001994)
increased cochlear nerve compound action potential: MYO7A, SLC26A5
  greater combined potentials resulting from activation of the auditory division of the eighth cranial nerve (Mammalian Phenotype Ontology, MP_0004767)
abnormal optic pit morphology: OVOL2, RAX, SIX3, SMG1
  any structural anomaly of the depression found on each side of the end of the neural ectoderm (or neural tube) of the embryo; the pit deepens to form the optic vesicle (Mammalian Phenotype Ontology, MP_0012155)
abnormal circulating interleukin-9 level: NLRP3
  anomaly in the amount in the blood of a multifunctional cytokine secreted by primarily by activated TH2 cells that may play a role as a regulator of allergic inflammation, and has been shown to enhance the growth and differentiation of mast cells, and can act on a variety of other immune cells (Mammalian Phenotype Ontology, MP_0008628)
abnormal eye muscle morphology: MAN2B1, MYF5, MYF6, OTX2, PITX2, TGFA
  any structural anomaly of the muscles of the eye (Mammalian Phenotype Ontology, MP_0003686)
decreased small intestinal microvillus size: CRB3, RAB8A
  reduced size of the additional extensions of the villi of the small intestine which protrude from the apical surface of the epithelial cells lining the villi; the microvilli increase the absorptive surface area of the small intestine by approximately 600-fold (Mammalian Phenotype Ontology, MP_0008141)
acute pancreas inflammation: CFTR
  early and often transient reaction of the microcirculation, characterized by movement of fluid and leukocytes from the blood into the pancreas; initiated by injury, infection, or local immune response (Mammalian Phenotype Ontology, MP_0003340)
decreased urine magnesium level: TRPM7
decreased lung elastance: HCK, LAMC2, SELENON, WWTR1
  reduced ability of the lung to recoil toward its resting dimensions upon removal of pressure without disruption, usually expressed as the unit volume of change in the lung per unit of decreased pressure change; the reciprocal of compliance (Mammalian Phenotype Ontology, MP_0011045)
abnormal fat cell differentiation: BSCL2, E2F1, INSIG1, SIK3, TYK2
  abnormal or arrest of differentiation of fat-storing cells found mostly in the abdominal cavity and subcutaneous tissue of mammals (Mammalian Phenotype Ontology, MP_0011168)
vitreous body inflammation: AIRE, SPARC
  local accumulation of fluid, plasma proteins, and leukocytes in the vitreous body (Mammalian Phenotype Ontology, MP_0006201)
decreased keratinocyte migration: CLIC4, ILK, PPM1A
  reduced or slower movement of keratinocyes or their precursors to the appropriate location in the body (Mammalian Phenotype Ontology, MP_0012194)
increased circulating interleukin-3 level: IRF1, ITGB2, NLRP3, OLFM4, TP53
  increase in the amount in the blood of a multilineage cell growth factor secreted by lymphocytes, epithelial cells and astrocytes which stimulates clonal proliferation and differentiation of various types of blood and tissue cells (Mammalian Phenotype Ontology, MP_0008623)
increased guard hair length: FGF5
  increase in the length of the long, straight truncal hairs that contain two air cells in the medulla (Mammalian Phenotype Ontology, MP_0009271)
absent photoreceptor inner segment: ARL6, CLCN7, CRX, TULP1
  absence of the photoreceptor region which contains the machinery of the cell (mitochondria, golgi, endoplasmic reticulum, etc) and where opsin molecules are assembled and passed to be part of the outer segment region (Mammalian Phenotype Ontology, MP_0008583)
salivary gland epithelial hyperplasia: DCN, NKX3-1, PER2
  increased cell number in the epithelium of the salivary gland (Mammalian Phenotype Ontology, MP_0000619)
abnormal hepatoblast migration: HHEX
  atypical migration of hepatoblasts across the basement membrane of the liver bud and/or invasion of the neighboring septum transversum mesenchyme (Mammalian Phenotype Ontology, MP_0012245)
reversion by viral sequence excision: AXIN1, MYO5A
  restoration of wild-type phenotype by removal of a viral sequence or a viral- related sequence that produced a mutant phenotype (Mammalian Phenotype Ontology, MP_0003176)
short vertebral body: CACNA2D2, COL1A1, FGFR3, FOXC2, LASP1
  reduced length of the main cylindrical portion of the vertebra ventral to the vertebral canal (Mammalian Phenotype Ontology, MP_0004706)
abnormal uterine fat pad morphology: CEBPB, FABP2, PLA2G1B
  any structural anomaly of the encapsulated adipose tissue associated with the uterus (Mammalian Phenotype Ontology, MP_0008900)
absent pulmonary alveoli: LMNB1, PDGFA, TCF21
  absence of the saclike terminal dilation of the respiratory bronchioles, alveolar ducts and alveolar sacs across which gas exchance occurs between alveolar air and the pulmonary capillaries (Mammalian Phenotype Ontology, MP_0001184)
small forelimb buds: ALDH1A2, HAND2, MECOM, RDH10, VCL
  reduced size of the limb bud that normally develops into a forelimb (usually the arm or front limb in mammalian species) (Mammalian Phenotype Ontology, MP_0013166)
bile duct inflammation: ABCB4, AHR, ARL3, MAP3K14, PKD1, PKHD1
coronary artery aneurysm: GJA1
  a protruding sac formed by the dilation of the wall of a coronary artery resulting from a weakening of the vessel wall (Mammalian Phenotype Ontology, MP_0010477)
decreased clara cell number: HES1
  reduced number of the rounded, club-shaped, nonciliated cells found between ciliated cells in bronchiolar epithelium (Mammalian Phenotype Ontology, MP_0010949)
abnormal otic pit morphology: FOLR1, OVOL2, VANGL2
  any structural anomaly of the pair of depressions of thickened otic placode epithelium, that further develops into the otic vesicles (Mammalian Phenotype Ontology, MP_0011172)
abnormal collagen level: PEPD
  abnormal level of the main structural protein of the various connective tissues in animals (Mammalian Phenotype Ontology, MP_0020252)
absent follicular b cells: ATP11C, PGM3
  absence of resting mature B cells with distinct phenotypic characteristics (CD23-positive, CD21-positive) found typically in the B cell follicle region of the spleen and lymph nodes (Mammalian Phenotype Ontology, MP_0008175)

Collection: MPO Gene-Phenotype Associations
